Organism: Mus musculus
Source: miEAA, miRTarBase mature

microRNAs (4):
mmu-miR-297a-5p, mmu-let-7b-5p, mmu-miR-3057-3p, mmu-miR-188-3p

microRNA set: Mnt
